# proteosome-associated autoinflammatory syndrome 4

Organism: Xenopus tropicalis
Source: Alliance of Genome Resources disease annotations
Evidence codes: IEA electronic annotation

A proteasome-associated autoinflammatory syndrome that is characterized by onset of panniculitis and erythematous skin lesions in early infancy with variable features of lymphadenopathy, myositis, delayed motor and speech development and autoimmune features and that has material basis in compound heterozygous mutation in the PSMG2 gene on chromosome 18p11.

Associated genes (1):
- psmg2 (proteasome (prosome, macropain) assembly chaperone 2): implicated via orthology, IEA based on PSMG2 (Hsa)

Identifier: DOID:0060915
Synonyms: PRAAS4; PROTEASOME-ASSOCIATED AUTOINFLAMMATORY SYNDROME 4; PSMG2-RELATED CONDITION
Parent terms: is a autosomal recessive disease; is a proteasome-associated autoinflammatory syndrome
